Organism: Candida albicans SC5314
Source: Gene Ontology annotations
Aspect: biological process
Evidence codes: IBA biological aspect of ancestor; IEA electronic annotation; IGI genetic interaction

Genes annotated directly (2):
- GAP1 (Gap1p): acts upstream of or within, IGI with SGD:S000001747 PMID:12949183
- CAALFM_C105120WA: involved in, IBA

Genes annotated directly: acts upstream of or within, IEA (5):
- AAP1 (Aap1p)
- AGP2 (Agp2p)
- CAALFM_C113130CA (uncharacterized protein)
- CAN2 (arginine permease)
- CAN3 (Can3p)

Further genes annotated to more specific terms (50):
- GPT1 (Gpt1p)
- CAALFM_C200550WA (uncharacterized protein)
- UGA4 (Uga4p)
- CAALFM_C402080WA (uncharacterized protein)
- HIP1 (Hip1p)
- GNP3 (Gnp3p)
- CAALFM_C302870CA (uncharacterized protein)
- ALP1 (Alp1p)
- CAALFM_CR04610CA (uncharacterized protein)
- CAALFM_C501470CA (uncharacterized protein)
- MUP1 (Mup1p)
- AVT4 (Avt4p)
- CAALFM_C604110WA (aspartate/glutamate transporter)
- CAALFM_C403700WA (uncharacterized protein)
- CSH3 (Csh3p)
- CAALFM_C700230WA (uncharacterized protein)
- CAALFM_C503470CA (uncharacterized protein)
- GNP1
- AGP3 (Agp3p)
- HNM1 (Hnm1p)
- DIP5 (Dip5p)
- AVT7 (Avt7p)
- GNP2
- SSY1 (Ssy1p)
- CAALFM_CR05480WA (mitochondrial 2-oxodicarboxylate carrier)
- GAP5 (Gap5p)
- UGA6 (Uga6p)
- YMC2 (Ymc2p)
- CAALFM_CR04760CA (uncharacterized protein)
- CAALFM_C303690WA (uncharacterized protein)
- GAP4 (Gap4p)
- CAALFM_C305460WA (uncharacterized protein)
- PUT4 (Put4p)
- CAALFM_C106000WA (uncharacterized protein)
- CAN1 (Can1p)
- CAALFM_C303230CA (uncharacterized protein)
- ARG11 (Arg11p)
- STP2 (Stp2p)
- AVT1 (Avt1p)
- LYP1 (Lyp1p)
- AGC1
- YMC1 (organic acid transporter)
- GAP6 (Gap6p)
- CAALFM_C700630CA (uncharacterized protein)
- BIO5
- CAALFM_C202790CA (uncharacterized protein)
- GAP2
- HNM4 (Hnm4p)
- TPO5 (Tpo5p)
- CAALFM_CR04920WA (uncharacterized protein)

GO term: amino acid transport
The directed movement of amino acids, organic acids containing one or more amino substituents, into, out of or within a cell, or between cells, by means of some agent such as a transporter or pore.
Identifier: GO:0006865
Parent terms: is a transport
Child terms with annotated genes: amino acid transmembrane transport (41); acidic amino acid transport (3); basic amino acid transport (7); neutral amino acid transport (6); L-amino acid transport (17); gamma-aminobutyric acid transport (9); methionine transport (1); ornithine transport (4); amino acid import (2)
